Set: gch1
Organism: Homo sapiens
Source: Harmonizome dataset GeneRIF Biological Term Annotations
Set type: biological term
Association: gene-biological term associations from literature-supported statements describing functions of genes
Measurement: association by literature curation
GTP cyclohydrolase 1. This gene encodes a member of the GTP cyclohydrolase family. The encoded protein is the first and rate-limiting enzyme in tetrahydrobiopterin (BH4) biosynthesis, catalyzing the conversion of GTP into 7,8-dihydroneopterin triphosphate. BH4 is an essential cofactor required by aromatic amino acid hydroxylases as well as nitric oxide synthases. Mutations in this gene are associated with malignant hyperphenylalaninemia and dopa-responsive dystonia. Several alternatively spliced transcript variants encoding different isoforms have been described; however, not all variants give rise to a functional enzyme. [provided by RefSeq, Jul 2008] (NCBI Entrez Gene Database, 2643)

Genes (3):
CYBA GCH1 GCHFR
